Disease: familial focal epilepsy with variable foci 1
Species: Homo sapiens
Database: Alliance of Genome Resources disease annotations
Description: A familial focal epilepsy with variable foci that is characterized by focal seizures arising from different cortical regions in different family members and that has material basis in heterozygous mutation in the DEPDC5 gene on chromosome 22q12.
Identifier: DOID:0081421
Synonyms: FFEVF1; partial epilepsy with variable foci
Parent terms: is a familial focal epilepsy with variable foci
Evidence codes: IAGP association of genotype and phenotype; IEA electronic annotation

Associated genes (1):
- DEPDC5 (DEP domain containing 5, GATOR1 subcomplex subunit): implicated via orthology, IEA based on Iml1 (Dme) | implicated, IAGP
